GO term: synaptonemal complex assembly
Species: Mus musculus
Database: Gene Ontology annotations
Description: The cell cycle process in which the synaptonemal complex is formed. This is a structure that holds paired chromosomes together during prophase I of meiosis and that promotes genetic recombination.
Identifier: GO:0007130
Synonyms: synaptonemal complex formation
Parent terms: is a cellular component assembly; is a chromosome organization involved in meiotic cell cycle; is a synaptonemal complex organization; part of homologous chromosome pairing at meiosis
Child terms with annotated genes: lateral element assembly (2)
Aspect: biological process
Evidence codes: IBA biological aspect of ancestor; IC inferred by curator; IDA direct assay; IEA electronic annotation; IGI genetic interaction; IMP mutant phenotype

Genes annotated directly (27):
- 1700028K03Rik (RIKEN cDNA 1700028K03 gene): involved in, IMP PMID:30949703; IEA; IBA
- 4930447C04Rik (RIKEN cDNA 4930447C04 gene): involved in, IMP PMID:33508233
- Ago4 (argonaute RISC catalytic subunit 4): acts upstream of or within, IMP PMID:22863743
- Bag6 (BCL2-associated athanogene 6): involved in, IMP PMID:18678708
- Cpeb1 (cytoplasmic polyadenylation element binding protein 1): acts upstream of or within, IMP (occurs in spermatocyte; occurs in testis) PMID:11702780; IMP (occurs in oocyte; occurs in ovary) PMID:11702780; IMP PMID:12815066
- Ehmt2 (euchromatic histone lysine N-methyltransferase 2): acts upstream of or within, IMP (occurs in spermatocyte) PMID:17599069
- Hormad1 (HORMA domain containing 1): involved in, IMP PMID:21478856; IBA
- Hormad2 (HORMA domain containing 2): involved in, IBA
- Mcmdc2 (minichromosome maintenance domain containing 2): acts upstream of or within, IMP (occurs in spermatocyte) PMID:27760146; IMP (occurs in oocyte) PMID:27760146
- Meioc (meiosis specific with coiled-coil domain): involved in, IMP PMID:26742488
- Mlh3 (mutL homolog 3): acts upstream of or within, IMP (occurs in spermatocyte; occurs in testis) PMID:16260499
- Rad21l (RAD21-like (S. pombe)): acts upstream of or within, IGI with Rec8 (occurs in spermatocyte) PMID:22711701; IGI with Spo11 PMID:24589552; IGI with Rec8 PMID:24589552
- Rec8 (REC8 meiotic recombination protein): acts upstream of or within, IGI with Rad21l (occurs in spermatocyte) PMID:22711701; IGI with Spo11 PMID:24589552; IGI with Rad21l PMID:24589552
- Shoc1 (shortage in chiasmata 1): involved in, IMP PMID:35485979
- Spo11 (SPO11 initiator of meiotic double stranded breaks): acts upstream of or within, IGI with Rec8 PMID:24589552; IGI with Rad21l PMID:24589552; IMP PMID:27760146
- Syce1 (synaptonemal complex central element protein 1): acts upstream of or within, IC (occurs in spermatocyte; occurs in testis) PMID:15944401 | involved in, IEA
- Syce1l (synaptonemal complex central element protein 1 like): involved in, IEA
- Syce2 (synaptonemal complex central element protein 2): acts upstream of or within, IC (occurs in spermatocyte; occurs in testis) PMID:15944401 | involved in, IEA
- Syce3 (synaptonemal complex central element protein 3): involved in, IMP PMID:21637789; IEA; IBA
- Sycp1 (synaptonemal complex protein 1): acts upstream of or within, IGI with Sycp1 (occurs in spermatocyte) PMID:22164254; IGI with Sycp3 (occurs in spermatocyte) PMID:22164254; IMP (occurs in oocyte) PMID:22164254 | involved in, IMP PMID:15937223; IDA PMID:15944401; IEA
- Sycp3 (synaptonemal complex protein 3): acts upstream of or within, IGI with Tex12 (occurs in oocyte) PMID:22164254 | involved in, IDA PMID:10678170
- Syde1 (synapse defective 1, Rho GTPase, homolog 1 (C. elegans)): acts upstream of or within, IMP PMID:23791195
- Terb2 (telomere repeat binding bouquet formation protein 2): acts upstream of or within, IMP PMID:30718482
- Tex11 (testis expressed gene 11): acts upstream of or within, IMP (occurs in spermatocyte) PMID:18316482 | involved in, IBA
- Tex12 (testis expressed 12): acts upstream of or within, IGI with Sycp3 (occurs in oocyte) PMID:22164254; IMP (occurs in oocyte) PMID:22164254 | involved in, IBA
- Tex15 (testis expressed gene 15 meiosis and synapsis associated): acts upstream of or within, IMP (occurs in spermatocyte) PMID:18283110 | involved in, IBA
- Trip13 (thyroid hormone receptor interactor 13): involved in, IMP PMID:20711356
